Compound: minocycline
Species: Homo sapiens
Database: DSigDB
Evidence: ChEMBL activity

Targets (6):
- CYP1A2 (cytochrome P450 family 1 subfamily A member 2)
- CYP2C19 (cytochrome P450 family 2 subfamily C member 19)
- CYP2C9 (cytochrome P450 family 2 subfamily C member 9)
- CYP2D6 (cytochrome P450 family 2 subfamily D member 6 (gene/pseudogene))
- CYP3A4 (cytochrome P450 family 3 subfamily A member 4)
- F2RL1 (F2R like trypsin receptor 1)
